# Tufted angioma

Organism: Homo sapiens
Source: Orphanet rare diseases and associated genes

A rare vascular tumor characterized by skin lesions with the appearance of poorly delineated red plaques or patches that may be either congenital or acquired (appearing usually in infants and early childhood) with slow angiomatous proliferation.

Associated genes (1):
- GNA14 (G protein subunit alpha 14): disease-causing somatic mutation(s), PMID:27476652

Identifier: ORPHA:1063
Parent terms: is a Benign vascular tumor; is a Rare genetic vascular tumor
